Organism: Homo sapiens
Source: Harmonizome dataset GO Biological Process Annotations 2023
Set type: biological process
Association: gene-biological process associations from curated gene annotations
Measurement: association by literature curation

Genes (19):
CPLX2 AP3D1 BRSK1 CDK5 CPLX1 PCLO SNCA PIP5K1C STX1A VAMP2 SYT10 DNAJC5 SNAPIN SNAP25 RAB3A OTOF RIMS1 CPLX3 CPLX4

Set: vesicle-mediated transport in synapse
Link: http://amigo.geneontology.org/amigo/term/GO_0099003
